Gene list: POEMS syndrome
Species: Homo sapiens
Database: Enrichr library Rare Diseases GeneRIF ARCHS4 Predictions
Set type: genes associated with a disease
Resource: https://www.ncbi.nlm.nih.gov/gene/about-generif

Genes (200):
RECK, PRRX1, FBLN5, CCDC80, FBLN2, RAI14, FLNA, SH3PXD2B, COL6A1, GALNT5, LAMA4, SSC5D, TRIO, ATP13A3, DRAM1, SNX33, EHD2, TEAD1, HDLBP, PRRX2, GREM1, TGFBI, NID1, C1R, COL6A2,
PXDC1, VEGFC, DDR2, THBS2, CRIM1, CTHRC1, COL5A1, LAMB1, FERMT2, ADAMTSL1, MMP14, LOXL2, THBS1, GNG12, COL5A2, EVC, LTBP1, CKAP4, MRGPRF, PLOD1, TWSG1, RAB11FIP5, SERPINH1, MMP3, LPAR1,
ADAM33, COL12A1, TRAM2, EPAS1, COL1A1, LGALS1, MYOF, IGFBP6, THY1, ATP2B4, VIM, SLC12A4, CYBRD1, SDF4, RPS6KA2, RRBP1, NDST1, CCND1, JCAD, PXDN, ALDH1L2, ADAMTS2, ANXA5, CCDC71L, FRMD6,
BDKRB2, PFKFB3, PTGFR, PARVA, BMP1, IGFBP3, LTBP2, SRPX, ADAMTS1, NIBAN2, EMILIN1, HTRA1, LAMC1, SEC61A1, CDC42BPB, SLC39A7, SERPINE1, CTSK, CEMIP, B3GNT9, DSE, MYL9, CNOT12, GPX8, COL1A2,
NT5E, CALU, AFAP1, NID2, TPM4, VASN, IL1R1, EXT1, IL6, SPSB1, CSF3, IGFBP4, FKBP9, MYO1C, FKBP10, FSTL1, EFEMP2, KIRREL1, PVR, MMP2, PCDHGA12, OSMR, COL3A1, GPR176, TNC,
STC2, CLMP, GAS6, COPZ2, ITGBL1, MYLK, LRP1, CDH11, HEG1, ZC3H7B, CHPF2, COL8A1, BDNF, MRC2, PCDHGB5, FBN1, LOX, MXRA7, EXT2, SH3PXD2A, KANK2, SERPINE2, CLIC4, NEK7, PALM2AKAP2,
SNX9, TIMP2, CCN1, TSPAN4, CREB3L1, ITGB1, CALD1, ADM, SYDE1, C1S, LAMP1, CRTAP, IL6ST, CD151, TWIST2, MXRA8, SPARC, TNFRSF11B, PDGFRB, ACTN1, EMP1, TAGLN, RCN3, CAVIN1, SHC1,
FNDC3B, ITGAV, GPC1, ABI3BP, COL16A1, ABL1, LAMB2, CAV1, CAPN2, ADGRA2, PLOD2, WNT5B, ITGB5, NFE2L1, POFUT2, LOXL1, PCOLCE, SEC24D, PAMR1, CD248, CALR, FN1, COL6A3, PDCD1LG2, ADAM9
